Glucosidase II complex
Homo sapiens, Enrichr library Jensen COMPARTMENTS

Set type: proteins located in a subcellular compartment
Resource: http://compartments.jensenlab.org/

Genes (48):
- GNPTG (N-acetylglucosamine-1-phosphate transferase subunit gamma)
- STOML2 (stomatin like 2)
- KDELR1 (KDEL endoplasmic reticulum protein retention receptor 1)
- PRDX6 (peroxiredoxin 6)
- PEBP1 (phosphatidylethanolamine binding protein 1)
- H6PD (hexose-6-phosphate dehydrogenase/glucose 1-dehydrogenase)
- ALG6 (ALG6 alpha-1,3-glucosyltransferase)
- GAA (alpha glucosidase)
- ERGIC3 (ERGIC and golgi 3)
- ERGIC2 (ERGIC and golgi 2)
- OS9 (OS9 endoplasmic reticulum lectin)
- ALG3 (ALG3 alpha-1,3- mannosyltransferase)
- DNM1 (dynamin 1)
- TPM3 (tropomyosin 3)
- TMOD3 (tropomodulin 3)
- MGLL (monoglyceride lipase)
- NACA (nascent polypeptide associated complex subunit alpha)
- CALR (calreticulin)
- CCL16 (C-C motif chemokine ligand 16)
- MAN1A1 (mannosidase alpha class 1A member 1)
- PKD2 (polycystin 2, transient receptor potential cation channel)
- SEC63 (SEC63 protein translocation regulator)
- PTPRC (protein tyrosine phosphatase receptor type C)
- PRKCSH (PRKCSH beta subunit of glucosidase II)
- UGGT1 (UDP-glucose glycoprotein glucosyltransferase 1)
- VTI1B (vesicle transport through interaction with t-SNAREs 1B)
- GLS (glutaminase)
- VMA12 (vacuolar ATPase assembly factor VMA12)
- GANAB (glucosidase II alpha subunit)
- PKHD1 (PKHD1 ciliary IPT domain containing fibrocystin/polyductin)
- M6PR (mannose-6-phosphate receptor, cation dependent)
- MNS1 (meiosis specific nuclear structural 1)
- CANX (calnexin)
- MOGS (mannosyl-oligosaccharide glucosidase)
- GAS2 (growth arrest specific 2)
- MYL12B (myosin light chain 12B)
- MGAT4C (MGAT4 family member C)
- SUSD2 (sushi domain containing 2)
- PRDX1 (peroxiredoxin 1)
- MAN1B1 (mannosidase alpha class 1B member 1)
- DNAJB1 (DnaJ heat shock protein family (Hsp40) member B1)
- GLS2 (glutaminase 2)
- ERLEC1 (endoplasmic reticulum lectin 1)
- CD3G (CD3 gamma subunit of T-cell receptor complex)
- PGK1 (phosphoglycerate kinase 1)
- MYL11 (myosin light chain 11)
- LMNB1 (lamin B1)
- TKT (transketolase)
